Organism: Homo sapiens
Source: Harmonizome dataset CTD Gene-Chemical Interactions
Set type: chemical
Association: gene-chemical associations by manual literature curation
Measurement: association by literature curation

Genes (8):
- RELA (RELA proto-oncogene, NF-kB subunit)
- NFKBIA (NFKB inhibitor alpha)
- HMOX1 (heme oxygenase 1)
- DUT (deoxyuridine triphosphatase)
- NFE2L2 (NFE2 like bZIP transcription factor 2)
- PTGS2 (prostaglandin-endoperoxide synthase 2)
- NOS2 (nitric oxide synthase 2)
- NFKB1 (nuclear factor kappa B subunit 1)

Set: beta-hydroxyisovalerylshikonin
Link: http://ctdbase.org/detail.go?type=chem&acc=C118460
